Transcription factor: HOXD11 (homeobox D11)
Species: Homo sapiens
Database: ChEA3 tissue library, brain
Content: genes co-expressed with the factor in samples of this tissue

Co-expressed genes (300):
HOXD10, TMPRSS15, S100A6, SERPINA6, HGF, CAVIN3, TCIRG1, IGFBP6, HOXD13, FXYD5, AC073621.2, RAC2, LGALS1, COL6A3, NT5E, SH2B3, C1orf94, NIBAN2, TGFB1, FOXL1, STEAP3, PADI3, ITGA3, TRBV7-3, LOXL1,
HOXD12, KRT79, AKR1C7P, CCL24, MMP2, SDR42E1P3, GGT8P, PLP2, S100A16, FOSL1, TRGV7, CD68, SRPX, IRAK1, ITGA5, CD70, EHBP1L1, EMP1, KRTAP16-1, COL6A2, CGB8, GFPT2, ECE1, COL6A1, CAPN2,
HLA-A, TAGLN2, ITGB3, AC004920.2, CRYBG1, SSMEM1, DDX43P3, TMEM158, CAV1, MVP, ADGRE5, PCOLCE, RP11-153F5.3, SDR42E1P4, KCNN4, ANXA1, VIM, MT2A, TBX2, TMCO4, ADGRF4, CTB-60B18.22, COL7A1, SPOCD1, TIMP1,
SSC5D, FOXS1, RP11-299H22.3, LSP1, S100A10, PKM, GPAT3, ZP1, MAGEA1, CD109, ARSI, SLC4A2, IGKV1OR9-2, HLA-DRB5, SEC61A1, APCDD1L, ASPH, MSN, HLA-C, EMP3, ITPR3, RIN1, AC010091.1, CCRL2, LOXL2,
IGKV1OR-2, B2M, P4HB, ALDH1A3, S100A11, SH3BGRL3, PXN, PIEZO1, HCG4P7, AHNAK2, COPZ2, RHOC, RP11-350J20.9, HOXC11, CA9, CHPF2, P4HA2, AC005077.14, STC1, SEMA7A, HOXD9, PNLIPRP3, PLAU, CD163L1, FURIN,
LGALS3BP, CPT1A, IL31RA, SQOR, S100A3, UGT1A8, NIBAN1, SOD3, UCN2, ADAMTS14, APOBEC3B, CAPG, HAS1, CTB-60B18.15, RP11-299H22.4, RFX8, WNT5A, AC004231.7, BLK, SPANXA1, SPANXA2, RP11-443P15.2, TDO2, MYOF, ARTN,
SBSN, RP11-397A15.4, ACTN4, TMEM244, DCBLD2, PERM1, CLEC11A, ARHGDIA, PLOD1, ADRA1B, TGFA, CMKLR1, PLOD3, ANKRD52, GEM, OR10Y1P, SQSTM1, SMTN, TGFBR2, CD151, EREG, DIRAS3, AQP9, CXCL8, IL13RA2,
FAM20C, PPIB, PLOD2, TLN1, SMIM3, KRT3, HEXB, DDR2, CAST, TNFRSF12A, LRRC59, TGFBI, AKR1B1, MLPH, VEGFA, SSX6P, NRP1, MFAP4, CALR, G6PD, OLFML2B, FLNC, CSPG4, AHR, PLAUR,
COL15A1, CAVIN1, EVC, HOXC10, IL6, WFDC6, RP11-64D22.5, EHD2, PDGFRB, FKBP10, HLA-B, RGS3, RP11-495P10.9, ECM1, SCML2P1, CSF3, GANAB, FHAD1, MAGEA5P, KDELR2, LIMK1, CTSA, ARPC1B, ELF4, KERA,
CTSD, TPM4, CD63, TRAM2, CCR1, CALU, PFN1, ADAMTSL1, NAMPT, SURF4, MAPKAPK3, EIF4G1, CCDC9B, CCL26, IFNL1, NT5DC2, RAB1B, AKR1C1, POPDC3, HLA-DRB1, AKR1C3, LTBP3, CATSPER1, TUBB4B, HHIPL2,
CGB7, DRAP1, RP11-573D15.1, FHOD1, TRBV12-4, YKT6, LRRC15, CPA6, GAPDH, CSF2, SLC6A6, PARP10, IL36B, COL13A1, TRBV8-2, ADAMTS12, NACC1, NLRC5, SIGLEC18P, CRTAP, CT476828.11, CT476828.22, OLFML2A, ENG, RRAD,
MAGEA6, WDR1, CLCF1, ESYT2, KRT80, LGALS3, COL1A2, RP11-496I2.5, PMEPA1, SLC43A3, ABCD1, BDKRB2, HSPD1P21, RAVER1, SERPINB5, FLG, SND1, KRTAP1-5, GNS, CCND1, DHX58, HSPB1, PTGER2, ARL14EPL, SBNO2
